Organism: Homo sapiens
Source: Harmonizome dataset Pathway Commons Protein-Protein Interactions
Set type: interacting protein
Association: protein-protein associations from low-throughput or high-throughput protein-protein interaction data
Measurement: association by data aggregation

Genes (2):
- BTRC (beta-transducin repeat containing E3 ubiquitin protein ligase)
- RGS2 (regulator of G protein signaling 2)

Gene set: TSPAN15
tetraspanin 15. The protein encoded by this gene is a member of the transmembrane 4 superfamily, also known as the tetraspanin family. Most of these members are cell-surface proteins that are characterized by the presence of four hydrophobic domains. The proteins mediate signal transduction events that play a role in the regulation of cell development, activation, growth and motility. The use of alternate polyadenylation sites has been found for this gene. [provided by RefSeq, Jul 2008] (NCBI Entrez Gene Database, 23555)
Link: http://www.ncbi.nlm.nih.gov/gene/23555
